morphogenesis of embryonic epithelium (GO:0016331)
Caenorhabditis elegans, WormEnrichr library GO Biological Process AutoRIF

Set type: genes linked to the term through PubMed papers that mention both

Genes (106):
erm-1, sym-4, cdc-73, elt-3, ced-10, dyn-1, smo-1, ani-1, egl-8, gex-2, vab-1, tra-2, rho-1, wve-1, let-502, plx-2, mel-11, fem-2, slt-1, lin-26, toca-2, elt-7, vab-2, ulp-1, pafo-1,
ptp-3, unc-6, unc-73, aptf-2, mec-8, zeel-1, egl-43, ten-1, zen-4, noca-1, hmp-2, bus-8, spe-5, unc-119, rga-2, rhgf-2, frk-1, aptf-4, unc-5, lin-12, vab-23, zyg-11, gex-3, zmp-1, peel-1,
plc-3, unc-3, wsp-1, end-1, lin-44, ipp-5, let-413, vha-12, let-23, fbn-1, elt-6, sax-3, soap-1, ajm-1, unc-4, lig-4, toca-1, par-3, egl-46, che-14, plx-1, mua-6, sym-3, fem-3, fos-1,
lin-7, sdn-1, mab-5, pak-1, spon-1, pxn-2, dlg-1, ifa-3, ctr-9, him-4, pag-3, ulp-2, dpy-18, leo-1, rtfo-1, abi-1, pxn-1, max-2, elt-1, lin-2, mab-20, hmr-1, sfa-1, lin-3, itr-1,
ifb-1, unc-40, vab-10, cima-1, trd-1, elt-2
